positive regulation of transmembrane receptor protein serine/threonine kinase signaling pathway
Homo sapiens, Harmonizome dataset GO Biological Process Annotations 2015

Any process that increases the rate, frequency, or extent of the series of molecular signals generated as a consequence of a transmembrane receptor serine/threonine kinase binding to its physiological ligand. (Gene Ontology, GO_0090100)

Link: http://amigo.geneontology.org/amigo/term/GO:0090100
Set type: biological process

Genes (93):
- NOTCH1 (notch receptor 1)
- HES1 (hes family bHLH transcription factor 1)
- GDF5 (growth differentiation factor 5)
- ING2 (inhibitor of growth family member 2)
- TGFBR3 (transforming growth factor beta receptor 3)
- LEFTY1 (left-right determination factor 1)
- ACVR1 (activin A receptor type 1)
- SOX11 (SRY-box transcription factor 11)
- BMP6 (bone morphogenetic protein 6)
- NPNT (nephronectin)
- FGF9 (fibroblast growth factor 9)
- ACVRL1 (activin A receptor like type 1)
- CRB2 (crumbs cell polarity complex component 2)
- ACVR2B (activin A receptor type 2B)
- TWSG1 (twisted gastrulation BMP signaling modulator 1)
- TGFB1I1 (transforming growth factor beta 1 induced transcript 1)
- INHBA (inhibin subunit beta A)
- RNF111 (ring finger protein 111)
- GDF7 (growth differentiation factor 7)
- CITED2 (Cbp/p300 interacting transactivator with ED-rich tail 2)
- CITED1 (Cbp/p300 interacting transactivator with ED-rich tail 1)
- SULF1 (sulfatase 1)
- TTK (TTK protein kinase)
- GDF10 (growth differentiation factor 10)
- SMAD2 (SMAD family member 2)
- RBPJ (recombination signal binding protein for immunoglobulin kappa J region)
- CCN1 (cellular communication network factor 1)
- BMP8A (bone morphogenetic protein 8a)
- DAB2 (DAB adaptor protein 2)
- GDF15 (growth differentiation factor 15)
- GDF11 (growth differentiation factor 11)
- VSIR (V-set immunoregulatory receptor)
- GATA4 (GATA binding protein 4)
- STK11 (serine/threonine kinase 11)
- GDF9 (growth differentiation factor 9)
- BMP7 (bone morphogenetic protein 7)
- GDF1 (growth differentiation factor 1)
- LEFTY2 (left-right determination factor 2)
- ADAM17 (ADAM metallopeptidase domain 17)
- INHBE (inhibin subunit beta E)
- BMP8B (bone morphogenetic protein 8b)
- FOXD1 (forkhead box D1)
- TGFB1 (transforming growth factor beta 1)
- HES5 (hes family bHLH transcription factor 5)
- MSX1 (msh homeobox 1)
- BMPR2 (bone morphogenetic protein receptor type 2)
- RBPMS (RNA binding protein, mRNA processing factor)
- INHA (inhibin subunit alpha)
- TGFB2 (transforming growth factor beta 2)
- ENG (endoglin)
- HFE (homeostatic iron regulator)
- HIPK2 (homeodomain interacting protein kinase 2)
- GPC3 (glypican 3)
- SNW1 (SNW domain containing 1)
- BMPR1A (bone morphogenetic protein receptor type 1A)
- FLCN (folliculin)
- MYOCD (myocardin)
- CDKN2B (cyclin dependent kinase inhibitor 2B)
- UBE2O (ubiquitin conjugating enzyme E2 O)
- TGFBR1 (transforming growth factor beta receptor 1)
- CSNK2B (casein kinase 2 beta)
- BMP2 (bone morphogenetic protein 2)
- GDF6 (growth differentiation factor 6)
- CDKN1C (cyclin dependent kinase inhibitor 1C)
- AXIN1 (axin 1)
- SYNJ2BP (synaptojanin 2 binding protein)
- FKBP8 (FKBP prolyl isomerase 8)
- NOTCH2 (notch receptor 2)
- FBXL15 (F-box and leucine rich repeat protein 15)
- ACVR2A (activin A receptor type 2A)
- THBS1 (thrombospondin 1)
- ITGA8 (integrin subunit alpha 8)
- BMP3 (bone morphogenetic protein 3)
- ACVR1B (activin A receptor type 1B)
- GDF2 (growth differentiation factor 2)
- GIPC1 (GIPC PDZ domain containing family member 1)
- GDF3 (growth differentiation factor 3)
- BMP5 (bone morphogenetic protein 5)
- INHBC (inhibin subunit beta C)
- ZNF423 (zinc finger protein 423)
- MSTN (myostatin)
- MEN1 (menin 1)
- LRG1 (leucine rich alpha-2-glycoprotein 1)
- BMP4 (bone morphogenetic protein 4)
- BMP10 (bone morphogenetic protein 10)
- BMP15 (bone morphogenetic protein 15)
- PARP1 (poly(ADP-ribose) polymerase 1)
- SMAD4 (SMAD family member 4)
- INHBB (inhibin subunit beta B)
- NODAL (nodal growth differentiation factor)
- TGFB3 (transforming growth factor beta 3)
- ILK (integrin linked kinase)
- MSX2 (msh homeobox 2)
